adductor hyomandibulae
Danio rerio, Alliance of Genome Resources curated wild-type expression

Is a dorsal, paired hyoid muscle that attaches to the dorsomedial faces of the hyosymplectics.

Identifier: ZFA:0007053
Synonyms: dorsal adductor hyomandibulae; dorsal adductors hyomandibulae
Parent terms: is a hyoid muscle
Aspect: zebrafish anatomy

Genes expressed here (1):
- mdga2a (MAM domain containing glycosylphosphatidylinositol anchor 2a): (Larval:Protruding-mouth, immunohistochemistry) PMID:25572423
